Organism: Homo sapiens
Source: ChEA3 tissue library, circulatory
Content: genes co-expressed with the factor in samples of this tissue

Co-expressed genes (300):
BICRA KDM6B NFIC RARA ADGRL1 MNT ULK1 MLXIP FBRSL1 BRD4 SYNGAP1 NFATC1 BCAM PLEKHG2 CES4A GPR173 PIP5K1C MAP2K7 LTBP3 CIC BCORL1 VWCE PLCD3 ZNRF1 RFX1
PHF12 FHIP2B ZMIZ2 NCKAP5L ZMIZ1 PLTP DYRK1B ZNF219 CRTC1 ZNF362 TMEM38A RNF44 KCND1 CCDC120 CASKIN2 PRR12 POU6F1 FIGNL2 ZNF865 TCF7L1 DLG4 ZNF467 ARID1A ZNF444 LRFN3
MBD6 SOX12 SLC26A11 DNAJC4 CMBL WDTC1 ZDHHC24 TSPAN11 RP11-274B21.2 MARK4 BBS1 SPPL2B SYVN1 MLLT6 MTSS2 DLGAP4 SETD1B MIDN NAA60 SLC25A42 SAMD4B KLF2 TMEM184B PLXNB3 TEN1-CDK3
MEF2D DAB2IP DVL3 RP11-691N7.6 ZNF358 RIN3 BGN TNK2 MAPK8IP3 IDUA BAHCC1 NEIL1 ZBTB7A TMEM94 CMIP ADAMTS10 SKI SYNPO RP1-283E3.4 ADGRA2 ADAMTS7 SHC2 WIZ FGD1 BRD3
KMT2B PI4KAP2 GIGYF1 MLLT1 MGRN1 CLDN15 GNB3 ZFHX2 CCDC159 NLGN2 ANKRD13B FOXO6 FAM171A2 TOB2 GDPD5 SCX GATA3 FAM167B TMEM198B MED15 CLEC4GP1 PROSER3 CPNE5 ANO8 ATN1
LENG8 C1orf226 SEC31B HDAC4 DENND6B TLE3 FGFR1 MINK1 SELENON RNF208 SSPOP BRICD5 TMEM79 RP11-574K11.31 USP42 CES2 ZNF579 PHC1 RILPL1 RAI1 SGSH TBC1D17 ZBED3 TSPAN9 DTX2
PLEKHH3 SHANK3 EBF4 MICALL2 HDAC7 DNAJB5 SPACA6 ACTMAP TTYH3 SCAMP4 SUFU TMEM127 CAMTA2 GPR162 TCF15 D2HGDH FOXP4 ZNF423 FBXO46 SLC12A9 NPRL3 PNPLA2 EPAS1 CEACAM19 GGA3
GPAA1P2 NHSL3 PHF2 CTD-2192J16.22 RAB6B RUNDC1 TMEM175 MAN1C1 CDH24 RP11-183G22.1 SYNGR1 RP11-949J7.8 PIDD1 MAU2 WFS1 CORO6 PACS2 ZNF575 DCAF5 DPF2 PCGF2 MECP2 NR2F2 NOS1AP TMEM150A
PCDHGB6 NBR2 DBP REC8 ASB16 MBOAT7 ANKRD11 MXD4 CLEC16A AP000281.1 ZNF785 LCAT MTMR9LP ZDHHC8 PRKACA RP11-468E2.4 ZNF213 CTXN1 RANBP10 ZDHHC1 ZBTB12 GRAMD1B SH2B1 PIGQ MFAP2
SPPL3 ENTREP3 C19orf44 ATG16L2 NATD1 EHD2 AC009336.19 ZNF764 RP11-274B21.3 OPA3 DUSP8P5 JMJD7-PLA2G4B SUSD6 AC016894.1 RPL17P26 IL11RA ST3GAL2 CTD-2550O8.5 MED25 FBXL7 TTC28 FCGRT EXD3 CTC-260F20.3 ICOSLG
SOX13 DOK3 C22orf39 TACSTD2 CTD-2583A14.11 JUND PRAG1 RP11-169K16.8 EME2 TNFRSF25 MKNK2 RPH3AL TRIM62 SAXO4 RAD9A IRF2BPL RPL7AP34 KLHL26 MORC2 NHERF2 ZNF687 CPLX1 PHF1 HS3ST1 SGSM2
VAMP2 PSKH1 RP11-159H3.1 SULF2 FOXC2 RERE ZSWIM8 HSPA12B FBLN7 NUCB1 WDR90 PRICKLE4 EPN1 ENGASE SLC25A6 TRPV1 TSHZ1 RPL7P12 SNX22 KMT5C P2RY11 MRTFA KCNC3 MVB12B LRP5

Transcription factor: AHDC1 (AT-hook DNA binding motif containing 1)
